Organism: Homo sapiens
Source: Harmonizome dataset CCLE Cell Line Gene Mutation Profiles
Set type: cell line
Association: gene-cell line associations by mutation of gene in cell line
Measurement: gene mutation by hybrid capture sequencing

Genes (116):
- AAK1 (AP2 associated kinase 1)
- ACACB (acetyl-CoA carboxylase beta)
- ADAM28 (ADAM metallopeptidase domain 28)
- ADAMTSL3 (ADAMTS like 3)
- ADGRG4 (adhesion G protein-coupled receptor G4)
- AKAP12 (A-kinase anchoring protein 12)
- ALPK3 (alpha kinase 3)
- ARFGEF1 (ARF guanine nucleotide exchange factor 1)
- ATM (ATM serine/threonine kinase)
- CACNA1F (calcium voltage-gated channel subunit alpha1 F)
- CAMK1 (calcium/calmodulin dependent protein kinase I)
- CCL3 (C-C motif chemokine ligand 3)
- CCNE1 (cyclin E1)
- CD40LG (CD40 ligand)
- CD79B (CD79b molecule)
- CDK11B (cyclin dependent kinase 11B)
- CEP43 (centrosomal protein 43)
- CHD1 (chromodomain helicase DNA binding protein 1)
- CILK1 (ciliogenesis associated kinase 1)
- CIT (citron rho-interacting serine/threonine kinase)
- CLTCL1 (clathrin heavy chain like 1)
- CNTN6 (contactin 6)
- CREB3L2 (cAMP responsive element binding protein 3 like 2)
- CSMD3 (CUB and Sushi multiple domains 3)
- CSNK1D (casein kinase 1 delta)
- CXCL12 (C-X-C motif chemokine ligand 12)
- CYP27B1 (cytochrome P450 family 27 subfamily B member 1)
- DDR1 (discoidin domain receptor tyrosine kinase 1)
- DGKB (diacylglycerol kinase beta)
- DST (dystonin)
- EIF4E (eukaryotic translation initiation factor 4E)
- EPHA3 (EPH receptor A3)
- EPHA6 (EPH receptor A6)
- EPHB1 (EPH receptor B1)
- ERBB4 (erb-b2 receptor tyrosine kinase 4)
- EXT2 (exostosin glycosyltransferase 2)
- FANCM (FA complementation group M)
- FASLG (Fas ligand)
- FGFR3 (fibroblast growth factor receptor 3)
- FLI1 (Fli-1 proto-oncogene, ETS transcription factor)
- FMN2 (formin 2)
- GAB1 (GRB2 associated binding protein 1)
- GPHN (gephyrin)
- GRIA3 (glutamate ionotropic receptor AMPA type subunit 3)
- GUCY2C (guanylate cyclase 2C)
- GUCY2D (guanylate cyclase 2D, retinal)
- ID1 (inhibitor of DNA binding 1)
- IGF1R (insulin like growth factor 1 receptor)
- IKZF3 (IKAROS family zinc finger 3)
- ILK (integrin linked kinase)
- ING1 (inhibitor of growth family member 1)
- KAT6B (lysine acetyltransferase 6B)
- KLK7 (kallikrein related peptidase 7)
- KRAS (KRas proto-oncogene, GTPase)
- LAMA1 (laminin subunit alpha 1)
- LPP (LIM domain containing preferred translocation partner in lipoma)
- LRP1B (LDL receptor related protein 1B)
- MAML3 (mastermind like transcriptional coactivator 3)
- MAP3K20 (mitogen-activated protein kinase kinase kinase 20)
- MKNK1 (MAPK interacting serine/threonine kinase 1)
- MLLT3 (MLLT3 super elongation complex subunit)
- MSH2 (mutS homolog 2)
- MSH3 (mutS homolog 3)
- MYO3A (myosin IIIA)
- NAV3 (neuron navigator 3)
- NCAM1 (neural cell adhesion molecule 1)
- NCAPD3 (non-SMC condensin II complex subunit D3)
- NCOA3 (nuclear receptor coactivator 3)
- NF1 (neurofibromin 1)
- NFIA (nuclear factor I A)
- NLRP3 (NLR family pyrin domain containing 3)
- NPR1 (natriuretic peptide receptor 1)
- NR1H2 (nuclear receptor subfamily 1 group H member 2)
- NTRK3 (neurotrophic receptor tyrosine kinase 3)
- NUMA1 (nuclear mitotic apparatus protein 1)
- PAX3 (paired box 3)
- PDK4 (pyruvate dehydrogenase kinase 4)
- PGR (progesterone receptor)
- PHIP (PHIP subunit of CUL4-Ring ligase complex)
- PKHD1 (PKHD1 ciliary IPT domain containing fibrocystin/polyductin)
- PML (PML nuclear body scaffold)
- POU5F1B (POU class 5 homeobox 1B)
- PRDM16 (PR/SET domain 16)
- PRKCA (protein kinase C alpha)
- PRKDC (protein kinase, DNA-activated, catalytic subunit)
- PRP4K (pre-mRNA processing factor kinase PRP4K)
- PTPRC (protein tyrosine phosphatase receptor type C)
- RANBP9 (RAN binding protein 9)
- RB1 (RB transcriptional corepressor 1)
- RBL1 (RB transcriptional corepressor like 1)
- RECQL4 (RecQ like helicase 4)
- RHEB (Ras homolog, mTORC1 binding)
- ROBO2 (roundabout guidance receptor 2)
- RPS6KL1 (ribosomal protein S6 kinase like 1)
- RPTOR (regulatory associated protein of MTOR complex 1)
- SETDB1 (SET domain bifurcated histone lysine methyltransferase 1)
- SMAD7 (SMAD family member 7)
- STK31 (serine/threonine kinase 31)
- SULF2 (sulfatase 2)
- TAB2 (TGF-beta activated kinase 1 (MAP3K7) binding protein 2)
- TCF21 (transcription factor 21)
- TENM1 (teneurin transmembrane protein 1)
- TLR4 (toll like receptor 4)
- TMEM123 (transmembrane protein 123)
- TMPO (thymopoietin)
- TOP2A (DNA topoisomerase II alpha)
- TP53 (tumor protein p53)
- TTN (titin)
- ULK2 (unc-51 like autophagy activating kinase 2)
- UNC79 (unc-79 subunit of NALCN channel complex)
- URB2 (URB2 ribosome biogenesis homolog)
- VEGFC (vascular endothelial growth factor C)
- VEGFD (vascular endothelial growth factor D)
- VPS13B (vacuolar protein sorting 13 homolog B)
- WNK4 (WNK lysine deficient protein kinase 4)
- ZNF423 (zinc finger protein 423)

Gene set: NCIH1734
disease: adenocarcinoma; non-small cell lung cancer (Cell Line Ontology, CLO_0008015)
